PMC3197649__F6
Homo sapiens, Harmonizome dataset PFOCR Pathway Figure Associations 2023

Patient-Specific Data Fusion Defines Prognostic Cancer Subtypes (Pathway Figure Optical Character Recognition, )

Study: PMC3197649
Link: https://pfocr.wikipathways.org/figures/PMC3197649__F6.html
Set type: pathway

Genes (66):
ABCB11, ABI1, AP2A2, ATF7IP, BIRC7, BSG, CASP7, CAV1, CBX1, CCNA1, CCNB1, CDK5RAP2, CHD3, CPXM2, CTDSP1, DDT, DNMT3A, EPHA4, EPHB2, EPS15, FBP2, FGF8, FGFR2, HAX1, IDH3B,
IMMT, INCA1, JAK2, KIAA0513, KIFC3, KIT, MNAT1, MRPL44, NEFL, PELP1, PKD2, PLCG2, PLEKHB2, PRMT1, PTK2B, PTMA, PTPRA, PTPRS, RB1, RBL2, RHOH, RIPK1, RUNX2, SDC2, SERPINB9,
SMAD9, SNAPC1, SNW1, SPRED1, STK24, SV2A, TEK, TGFBR3, TP73, TRAF5, UBE4B, UNC45A, WASL, WWOX, ZBTB16, ZNF592
